Transcription factor: ATOH8 (atonal bHLH transcription factor 8)
Species: Homo sapiens
Database: ChEA3 tissue library, osteoblast
Content: genes co-expressed with the factor in samples of this tissue

Co-expressed genes (300):
UBTF, RXRA, PRRX2, HCFC1, DCHS1, ID3, FSCN1, CARMIL2, ELN, SMAD9, FCRLA, PAGR1, CTD-2207O23.10, CYREN, XKR8, MAGEH1, AKT1, KIF7, SH3GL1, PDZRN3, ST3GAL1, ZBED1, MBOAT1, EYA2, AC002310.11,
RARG, FOXD2, MAMLD1, BAZ1B, SCN1B, USP51, SMAD6, PHF2, JRK, NUP62, RCC1L, HIC2, HNRNPA1P1, MLLT1, FGFR3, SNAPC2, SCFD2, TUSC1, GPR161, LMNA, TMEM109, RHOBTB2, SOCS3, GREM2, B4GALT2,
RAB8A, RBM14, RGS12, FAM53B, WDR4, FAM110A, EIF4H, ZC3H4, AGFG2, CRISPLD2, FGFRL1, TRPC3, CCBE1, LRP4, HIRA, KITLG, FOXO3B, TUBGCP3, HNRNPA0, SLC25A25, HDAC5, UHRF1, RP11-824M15.3, KREMEN1, MYO10,
NDN, FCRLB, ZBTB2, ZNF672, CTD-2116N17.1, TRERF1, HTRA3, NPHP4, OLFML3, DIRAS3, TCF3, TLE3, QNG1, DUSP7, PLD4, ST6GALNAC4, NAV2, RP11-51F16.9, GATAD2A, LRRC4, NID1, RAB42, CTCF, HNRNPUL1, PAQR4,
TUBB3, PARVB, CNOT9, SSBP3, LSM14B, XYLT1, ID2, RP11-603B24.2, H3P6, POP1, CSMD2, DCLRE1B, LPAR4, SAMD11, C6orf47, AARS2, SYT6, PCSK9, PTN, CTBP2, PRXL2B, RALGPS2, CTDSP1, NCOA5, HNRNPA1P43,
SYNDIG1, CARM1, POLR3H, SAFB, DNAJC14, TMEM121B, SLC25A22, NCS1, SPSB4, CTD-2616J11.11, NUP50, SEPTIN9, RTTN, E2F8, SPDYE15, OTUD7A, ZNF730, KLF13, PRMT2IP, CPXM2, CDR2L, AF131216.1, IRS1, RADIL, BCL9L,
THRAP3, ANXA11, MIDN, RASA3, PHRF1, RFX2, DIRAS1, SAPCD2, SLC6A17, HUNK, PPP1R26, AC023908.1, FAM78B, SEMA4C, RASSF1, CCDC92, TAF6, AXIN2, DNMT1, ELF4, ARHGEF19, GUSB, METRNL, GLYR1, PRKAR2B,
TRAF3IP2, RPTOR, NAB2, RP11-989E6.13, RP11-381E24.1, CDC20P1, MRGPRF, RBM10, CALHM2, GK, ING1, WNT10B, LARP1, DGCR8, HS6ST1, S100A4, SNTG2, PRR12, NEURL1, FGD5, RP11-281O15.7, ALX3, TWIST1, LMX1B, PDIA4,
PTPRU, TJP2, SMAP2, CDC42EP4, PACSIN2, FAM86EP, XPO6, AKAP1, EIF4G1, CMTM1, RPS8P10, CASP2, SPNS2, SLC66A2, FSCN1P1, IKBKG, CSNK1E, CISH, LARP4B, KAZALD1, HSPB2-C11orf52, TEX36, FERMT1, TMEM200B, CXCL12,
HDHD5, STRN4, ZNF710, ZNF324B, LAMB3, PLOD3, ARID1A, ZNF367, FAM86JP, RASA4, SLIT2, IL4R, SAMD1, CLDN4, FOXK1, CTBP1, RPS6KA4, HNRNPA1P69, INSC, PIM1, EDA, TSHZ1, PEDS1-UBE2V1, RP11-466H18.1, PBX1,
BDKRB1, SMARCA4, R3HDM4, SLC25A1P5, CIC, ID1, IRX5, BEND3, MMP17, STK24, FANCE, MID1IP1, CENPBD2P, ZBTB45, CCDC97, KAT6A, ZNF526, RP11-983G14.3, XPNPEP2, TCHH, ALKBH4, FOXL2, LCMT2, FRS3, UTP20,
CREB3L1, C4orf46, HGH1, PABPC5, KRT75, ZBTB39, ZNF777, SNAI1, MARK2, NPRL3, RBM15B, PROC, NGF, HNRNPUL2-BSCL2, ARID1B, DHX38, PCDHGC3, PPP1R9B, ESRRA, RPL23AP57, MYO9B, ARHGEF40, SVIL2P, ALKBH2, RTL6
